positive regulation of metanephric mesenchymal cell migration
Macaca mulatta, Gene Ontology annotations

Any process that activates or increases the frequency, rate or extent of metanephric mesenchymal cell migration.

Identifier: GO:2000591
Parent terms: is a positive regulation of cell migration; is a regulation of metanephric mesenchymal cell migration
Regulates: positively regulates metanephric mesenchymal cell migration
Child terms with annotated genes: positive regulation of metanephric mesenchymal cell migration by platelet-derived growth factor receptor-beta signaling pathway (3)
Aspect: biological process
Evidence codes: IEA electronic annotation

Genes annotated directly (1):
- PDGFB (platelet derived growth factor subunit B): involved in, IEA

Further genes annotated to more specific terms (2):
PDGFRB, PDGFA
